GO term: beta1-adrenergic receptor activity
Species: Mus musculus
Database: Gene Ontology annotations
Description: Combining with epinephrine or norepinephrine to initiate a change in cell activity via activation of a G protein, with pharmacological characteristics of beta1-adrenergic receptors.
Identifier: GO:0004940
Synonyms: beta1 adrenoceptor
Parent terms: is a beta-adrenergic receptor activity
Aspect: molecular function
Evidence codes: IBA biological aspect of ancestor; IDA direct assay; IEA electronic annotation; IMP mutant phenotype; ISO sequence orthology; ISS sequence or structural similarity

Genes annotated directly (1):
- Adrb1 (adrenergic receptor, beta 1): enables, IDA (occurs in brown adipocyte) PMID:7738011; IMP (occurs in heart) PMID:8693001; IMP (occurs in lung) PMID:8693001; IDA PMID:9305915; 4 more
